# glutaminase activity

Organism: Canis lupus familiaris
Source: Gene Ontology annotations
Aspect: molecular function
Evidence codes: IBA biological aspect of ancestor; IEA electronic annotation

Catalysis of the reaction: L-glutamine + H2O = L-glutamate + NH4+.

Genes annotated directly (5):
- CAD (carbamoyl-phosphate synthetase 2, aspartate transcarbamylase, and dihydroorotase): enables, IEA
- GLS (glutaminase): enables, IEA; IBA
- GLS2 (glutaminase 2): enables, IEA; IBA
- NADSYN1 (NAD synthetase 1): enables, IEA
- QRSL1 (glutaminyl-tRNA amidotransferase subunit QRSL1): enables, IEA

Identifier: GO:0004359
Parent terms: is a hydrolase activity, acting on carbon-nitrogen (but not peptide) bonds, in linear amides
